# MP_ABNORMAL_EXTRAEMBRYONIC_MESODERM_DEVELOPMENT

Organism: Mus musculus
Source: MSigDB 2026.2.Mm, Mammalian Phenotype Ontology

malformation of the mesoderm of the extraembryonic tissue that is involved in forming the amnion, chorion, yolk sac, and body stalk

Members (14):
Bmp4, Ctdnep1, F3, Foxf1, Htt, Itga5, Kdr, Nodal, Rbm14, Sumo2, Tln1, Ugdh, Wasl, Zfp568

Exact source: MP:0006323
